Organism: Homo sapiens
Source: Enrichr library Rummagene signatures
Set type: gene sets mined from supplementary tables of open-access papers
Resource: https://rummagene.com/

Labelled down (184):
ECI2 B4GALT1 EPHX2 HARS2 NAAA PTPRJ SYNE1 COTL1 NCALD GZMM PRKCA APOL3 CD247 MS4A1 CTSS ALOX5 GLIPR2 DENND4C DGLUCY CD8A APOL4 RASA3 MAP4K1 UPP1 TAP1
ITGAL CAPN2 OXCT1 PRAF2 HLA-DQA2 NAXD LSP1 GHITM RIPOR2 PRDX5 FYB1 THEMIS CD4 AMPD3 CES1 UQCRFS1 EHD3 PLEKHF1 GIMAP8 LCK PIP4K2A UBASH3A DHRS1 ALDOC NFATC2
CARMIL2 SH2D1A TIMM22 ASAH1 TYMP TAMM41 TMSB4X MMAA KMO CKAP4 ABCB1 ACADS SKAP1 TDRKH PBXIP1 PDXK SLFN5 PIP4P1 DOK2 TUBA4A SQOR CD6 BORCS6 CR1 GIMAP5
CR1L DERL1 DPP7 APOL2 BIN1 ENDOD1 SGSH MMUT CCM2 ITGA2B GNPDA1 HDHD3 THEM4 SBF1 TRAT1 CORO1A CD14 STOM RAB27A SORL1 HLA-DQB2 PXN TAP2 REXO2 PYHIN1
TBC1D10C NIPSNAP1 DENND2D SIGIRR ITGB3 EML4 CEMIP2 OTULINL BORCS5 CD7 RAB29 LGALS3BP PRKCH GIMAP7 EPB41 SPCS1 PCYOX1 CDC42SE2 CES1P1 SIT1 HLA-DQA1 KDSR HLA-DQB1 GLS PTPRC
GZMK MGST3 DGKA TPD52 UQCRFS1P1 ENO2 IDS GPSM3 APOL1 SCRN1 KDM2A MNDA BIN2 IL16 CD22 ISCA2 OCIAD2 NIBAN1 ITPR3 ISG20 DYNLT3 HIP1R GIMAP4 CD2 IL4I1
CD5 RINT1 ENPP4 HK1 CD3E OXSM DHCR7 MTERF4 LACTB SEPTIN1 SFXN1 HLA-DOB DPP4 SYNE2 AGK PECR SDCBP OPTN CD48 GIMAP1 ANXA1 TMEM63A SOD2 ANXA6 EVL
SLC25A42 RGS10 GYG1 TECPR1 LY9 SLC25A12 PRCP SERPINB9 PLCG1

Set: PMC8490503-thnov11p9519s3.xlsx-Proteins Down MLL-Gene
Study: PMC8490503
